Gene set: chemokine
Species: Homo sapiens
Database: Harmonizome dataset GeneRIF Biological Term Annotations
Set type: biological term
Association: gene-biological term associations from literature-supported statements describing functions of genes
Measurement: association by literature curation

Genes (302):
ACKR1, ACKR2, ACKR3, ACKR4, ADAM17, AGER, AHR, AHSG, AKT1, APP, ARF1, ARR3, ARRB2, ATF3, BAK1, BCL2L1, BCL2L11, BIRC3, BMP7, BRMS1, C4A, CAMP, CCL1, CCL11, CCL13,
CCL15, CCL16, CCL17, CCL18, CCL19, CCL2, CCL20, CCL21, CCL22, CCL24, CCL26, CCL27, CCL28, CCL3, CCL3L1, CCL4, CCL5, CCL7, CCL8, CCND1, CCR1, CCR2, CCR3, CCR4, CCR5,
CCR6, CCR7, CCR8, CCR9, CCRL2, CD14, CD244, CD27, CD28, CD4, CD44, CD47, CD6, CD72, CD86, CD93, CDH1, CDKN1A, CEBPB, CFL1, CHRM3, CHUK, CLEC7A, CLU, CMKLR1,
CNR2, COL17A1, COL3A1, CR2, CRP, CUX1, CX3CL1, CX3CR1, CXCL1, CXCL10, CXCL11, CXCL12, CXCL13, CXCL14, CXCL16, CXCL17, CXCL2, CXCL3, CXCL5, CXCL6, CXCL8, CXCL9, CXCR1, CXCR2, CXCR3,
CXCR4, CXCR5, CXCR6, CYSLTR2, DEFA5, DEFB103B, DEFB106A, DEFB4A, DMBT1, DPP4, DUSP10, DZIP3, EFEMP1, EGFR, EGR1, ELAVL1, EP400, EPAS1, EPCAM, EPS8, ETS1, F2RL1, FCGR3B, FLT4, FOSL1,
FOXM1, FOXO1, FOXP3, FPR2, GNA13, GNAI1, HFE, HGF, HIC1, HIF1A, HMGB1, HMOX1, HPSE, HSF1, ICAM1, ICOS, IFIH1, IFNA1, IFNB1, IFNG, IFNL1, IGF2R, IKBKB, IKBKG, IL10,
IL13, IL15, IL17A, IL18, IL1A, IL1B, IL1R1, IL2, IL33, IL4, IL6, IL7R, INPP5D, IRF6, ITGA4, ITGAL, ITGAM, ITGAV, ITGAX, ITGB1, ITGB2, ITGB3, ITGB8, JUN, KCNH2,
KCNMA1, KCNN4, KDM2B, KDM6B, KIR2DL4, KIT, KLF13, KLF2, KLK11, KRAS, LCP2, LGALS9, LUM, MAML1, MAP3K1, MAPK1, MAPK13, MAPK14, MAPK3, MET, MICA, MICB, MIF, MIR146A, MIR150,
MIR9-1, MIR9-2, MIR9-3, MMP9, MST1R, MYD88, NAMPT, NCAM1, NDRG1, NEWENTRY, NFATC1, NFATC2, NFKB1, NHERF1, NLRP3, NOD1, NOD2, NR2F1, NR3C1, NUP85, OLR1, OPRD1, OPRK1, OPRL1, OPRM1,
OSM, P2RY6, PADI1, PAX3, PCGF2, PDGFB, PF4, PF4V1, PLAU, PLCB3, PLD1, PLG, PMAIP1, PPARG, PRKCQ, PRKD2, PSMC1, PTAFR, PTGDR, PTGER2, PTGER4, PTGFR, PTK2B, PTPRC, PYCARD,
RAC1, RAC2, RAF1, RELA, RGS1, RGS13, RHOA, RIPK2, ROCK1, S1PR2, SAA1, SDC1, SDC4, SELPLG, SH2D2A, SHH, SMAD3, SMAD4, SP1, SPN, SRGN, STAT3, TERF2IP, TGFB1, THBD,
TICAM1, TLR2, TLR3, TLR4, TLR5, TNF, TNFAIP3, TNFSF10, TNFSF12, TNFSF13B, TOP1, TP53, TRAF4, TRPM2, TRPV4, TSC22D3, TSLP, VAV1, VDR, VEGFA, VSIG4, WNT5A, XCL1, XCR1, XDH,
ZAP70, ZFP36
